G74430RZ
Homo sapiens, Enrichr library GlyGen Glycosylated Proteins 2022

Set type: proteins carrying a glycan
Resource: https://www.glygen.org/

Genes (38):
ASPN ATRN AZGP1 BGN CALU CELA3B CLU COL12A1 COL6A2 CSN1S1 ELL2 FN1 GGH GLG1 HP JCHAIN KIAA0232 LAMA4 LAMP1 LAMP2 LTF LUM OLFML3 PIGR PIP
PLXNB2 POSTN PRCP RCN1 RCN3 SERPINH1 SOSTDC1 SPARC TF TG THBS1 TMED9 UMOD
